BMS-345541
Homo sapiens, DGIdb

Targets (10):
- PRKD3 (protein kinase D3): DTC
- IKBKB (inhibitor of nuclear factor kappa B kinase subunit beta): modulator; DTC, GuideToPharmacology
- CDK2 (cyclin dependent kinase 2): DTC
- AURKB (aurora kinase B): DTC
- CSNK1D (casein kinase 1 delta): DTC
- TAOK1 (TAO kinase 1): DTC
- LIMK1 (LIM domain kinase 1): DTC
- CHUK (component of inhibitor of nuclear factor kappa B kinase complex): modulator; GuideToPharmacology
- CDK1 (cyclin dependent kinase 1): DTC
- PRKD2 (protein kinase D2): DTC
